Endothelial cell, Cavernosum
Homo sapiens, CellMarker 2.0

Cell Ontology: CL:0000115
Papers: Somatic MAP3K3 and PIK3CA mutations in sporadic cerebral and spinal cord cavernous malformations. Brain : a journal of neurology 2021 (PMID 33729480)
Tissue: Cavernosum
Condition: normal

Marker genes (3):
- CDH5 (cadherin 5): experiment (PMID 33729480)
- CLDN5 (claudin 5): experiment (PMID 33729480)
- VWF (von Willebrand factor): experiment (PMID 33729480)
